Organism: Candidozyma auris
Source: Gene Ontology annotations
Aspect: biological process
Evidence codes: IEA electronic annotation

Genes annotated directly (1):
- CJI97_003782: acts upstream of or within, IEA

GO term: glycyl-tRNA aminoacylation
The process of coupling glycine to glycyl-tRNA, catalyzed by glycyl-tRNA synthetase. The glycyll-tRNA synthetase is a class-II synthetase. The activated amino acid is transferred to the 3'-OH group of a glycine-accepting tRNA.
Identifier: GO:0006426
Parent terms: is a tRNA aminoacylation for protein translation
